Organism: Mus musculus
Source: Enrichr library MGI Mammalian Phenotype Level 4 2024
Set type: genes associated with a phenotype
Resource: http://www.informatics.jax.org/

Genes (65):
- Abcd1 (ATP-binding cassette, sub-family D member 1)
- Abcd2 (ATP-binding cassette, sub-family D member 2)
- Afg3l2 (AFG3-like AAA ATPase 2)
- Als2 (alsin Rho guanine nucleotide exchange factor)
- Aspa (aspartoacylase)
- Cfap276 (cilia and flagella associated protein 276)
- Chp1 (calcineurin-like EF hand protein 1)
- Cisd2 (CDGSH iron sulfur domain 2)
- Clcn1 (chloride channel, voltage-sensitive 1)
- Clcn2 (chloride channel, voltage-sensitive 2)
- Cln6 (ceroid-lipofuscinosis, neuronal 6)
- Cln8 (CLN8 transmembrane ER and ERGIC protein)
- Clp1 (CLP1, cleavage and polyadenylation factor I subunit)
- Cntf (ciliary neurotrophic factor)
- Dst (dystonin)
- Epm2a (epilepsy, progressive myoclonic epilepsy, type 2 gene alpha)
- Galc (galactosylceramidase)
- Gars1 (glycyl-tRNA synthetase 1)
- Hsd17b4 (hydroxysteroid (17-beta) dehydrogenase 4)
- Hspb8 (heat shock protein family B (small) member 8)
- Kcnj10 (potassium inwardly-rectifying channel, subfamily J, member 10)
- Kif1a (kinesin family member 1A)
- Klc1 (kinesin light chain 1)
- Lpin1 (lipin 1)
- Lrsam1 (leucine rich repeat and sterile alpha motif containing 1)
- Lynx1 (Ly6/neurotoxin 1)
- Matr3 (matrin 3)
- Mdga2 (MAM domain containing glycosylphosphatidylinositol anchor 2)
- Mag (myelin-associated glycoprotein)
- Psap (prosaposin)
- Mtcl1 (microtubule crosslinking factor 1)
- Mtmr2 (myotubularin related protein 2)
- Nefh (neurofilament, heavy polypeptide)
- Nefm (neurofilament, medium polypeptide)
- Nemf (nuclear export mediator factor)
- Nkx6-2 (NK6 homeobox 2)
- Nmnat2 (nicotinamide nucleotide adenylyltransferase 2)
- Cnp (2',3'-cyclic nucleotide 3' phosphodiesterase)
- Opa1 (OPA1, mitochondrial dynamin like GTPase)
- Opa3 (optic atrophy 3)
- Optn (optineurin)
- Pla2g6 (phospholipase A2, group VI)
- Plp1 (proteolipid protein (myelin) 1)
- Pmp22 (peripheral myelin protein 22)
- Rab18 (RAB18, member RAS oncogene family)
- Reep1 (receptor accessory protein 1)
- Sacs (sacsin)
- Scn8a (sodium channel, voltage-gated, type VIII, alpha)
- Slc12a6 (solute carrier family 12, member 6)
- Slc33a1 (solute carrier family 33 (acetyl-CoA transporter), member 1)
- Slc9a1 (solute carrier family 9 (sodium/hydrogen exchanger), member 1)
- Sod2 (superoxide dismutase 2, mitochondrial)
- Spg7 (SPG7, paraplegin matrix AAA peptidase subunit)
- Sptssb (serine palmitoyltransferase, small subunit B)
- Stmn1 (stathmin 1)
- Stxbp1 (syntaxin binding protein 1)
- Tbce (tubulin-specific chaperone E)
- THUMPD3-AS1
- Tmem184b (transmembrane protein 184b)
- Tubb4a (tubulin, beta 4A class IVA)
- Uchl1 (ubiquitin carboxy-terminal hydrolase L1)
- Vapb (vesicle-associated membrane protein, associated protein B and C)
- Vegfa (vascular endothelial growth factor A)
- Zfp106 (zinc finger protein 106)
- Zfyve26 (zinc finger, FYVE domain containing 26)

Gene set: Axon Degeneration MP:0005405
